microRNA set: rhodopsin kinase activity (GO:0050254)
Species: Mus musculus
Database: miEAA, GO Annotations indirect mature

microRNAs (6):
- mmu-miR-1930-5p
- mmu-miR-1931
- mmu-miR-296-5p
- mmu-miR-30e-5p
- mmu-miR-3113-5p
- mmu-miR-328-3p
